SNU878 LIVER
Homo sapiens, Enrichr library Cancer Cell Line Encyclopedia

Set type: genes highly expressed in a cancer cell line relative to other lines
Resource: https://portals.broadinstitute.org/ccle/home

Genes (256):
A1CF, AADAC, ABCB11, ABCC2, ACP4, ADGRL4, ADH1A, ADH1C, ADH4, ADH6, AGT, AGTR1, AKR1C4, ALB, ALDH1L1, AMBP, ANKUB1, APCS, APOE, APOH, APRG1, ART1, ATP9B, BAAT, BANF2,
BHMT2, BIRC7, BRINP3, C1S, C2, C2CD4A, C2orf72, C4BPA, C6, C7, CA7, CACNA1I, CACNB1, CADM3, CALCR, CBLN2, CCL21, CCL8, CCR1, CDC42BPG, CEACAM3, CFAP100, CFAP73, CHST9, CLDN2,
CLEC1A, CLIC2, CNTFR, COL11A1, COLCA1, CPB2, CSHL1, CTRB2, CYP2C18, DEFB118, DIO1, DIRAS2, DMGDH, DNAI2, DSPP, ETNPPL, F2, FATE1, FGA, FGB, FGF19, FGG, FLJ30679, FMO3, FNDC4,
FNDC7, FREY1, FSHR, GATM, GC, GCKR, GCLM, GHRL, GPD1, GRM1, GSTA1, HABP2, HAO1, HCN4, HPD, HPN, HYAL1, HYAL4, IGFBP1, IGLON5, IL25, IL3, INSRR, IRS4, ITIH2,
KCNC3, KCND1, KCNQ1DN, KIAA0319, KLB, KLF15, KLF17, KLHL4, KRT20, KRT222, KRT82, KRTAP1-1, LGALS4, LGALS9, LILRB3, LILRB5, LINC00482, LIPC, LOC100129935, LOC100505659, LOC100505964, LOC100506414, LOC100506418, LOC100506553, LOC100506679,
LOC100506684, LOC100507058, LOC100507206, LOC100507403, LOC100652965, LOC221122, LOC401324, LOC647589, LOC730184, LRRN2, LRTM2, LTO1, MAB21L2, MAGI1-IT1, MALRD1, MAOB, MASP1, MAT1A, MGAM, MMP7, MOGAT1, MRO, MSANTD1, MTTP, MYADML2,
MYO7A, NAA11, NDST4, NLRP13, NMUR1, NOVA2, NR0B2, NR1H4, NXF5, OLFML1, OR10H1, OR1C1, OR1F1, OR2F1, OSGIN1, PAH, PART1, PCDH10, PCDHB12, PDE1A, PF4V1, PGLYRP1, PHEX, PLA1A, PLA2G4C,
PLCD4, PLCXD3, PLIN4, PLIN5, POM121L2, PRB1, PRM1, PROC, PRODH2, PRR32, PRRG3, PSPN, QRICH2, RAP1GAP, RARB, RARRES2, RAX2, RBP5, RFPL1S, RNF103, RNF213, S100A3, SCTR, SDS, SERPINA1,
SERPINA3, SERPINA6, SFXN5, SHBG, SHISA7, SHPK, SLC16A8, SLC19A3, SLC22A3, SLC22A7, SLC25A18, SLC25A47, SLC51B, SLC5A11, SLC66A1LP, SLCO1B1, SLFNL1, SOST, SPARCL1, SPATA8, SPEG, SPINK1, SPOCK3, SULT1A2, SULT1C2,
SYCN, TAAR5, TAS1R1, TCN2, TF, TGM3, TINAG, TLK1, TM4SF20, TM4SF4, TMC1, TMEM105, TMEM239, TMEM37, TRHR, TSPAN7, TXNDC2, UBD, UGT1A6, UGT2A3, UGT2B15, UGT2B4, VNN1, VSIG10L, WDR38,
WWC2-AS2, WWTR1-AS1, XAGE3, ZACN, ZNF683, ZNRF4
